Rarg (retinoic acid receptor, gamma)
Mus musculus, ChIP-Atlas target genes

Method: ChIP-seq peaks within 1 kb of the transcription start site, averaged over public experiments; at most 1,000 genes are listed

Genes ranked by mean peak score (118):
Crebzf, Snap25, Oasl1, Lrit2, Eapp, Enpp4, Adgra2, H1f3, Tomm5, H2bc4, H2ac6, Tti2, H4c18, Gtf3c6, Slc35f4, Cdk15, H3c6, H4c12, Schip1, H2bc6, Hivep3, Tex14, Dusp9, Glra1, Fubp3,
Marchf4, H4c4, Slc6a16, H4c1, H4c9, Kcnip1, Clvs1, Eif4e, H3f3b, H1f2, Tm7sf3, Rdm1, Txnip, Sgk1, H4f16, H1f5, Glra3, Cplx3, Ttk, Riok2, H4c8, H4c11, Ifitm7, Bmerb1, Mkrn1,
H2bc18, Asmt, H1f4, Washc2, Skp1, Poldip3, Phf5a, Aco2, H3c7, H2bc9, Vwc2l, Scg3, Ppdpf, Mbtps1, Syt14, H4c14, Syt4, Cables2, Tcp11, H4c3, Prdm14, Rarb, Icam1, H3c3, H2bc15,
H2ac15, Nrsn1, Ndufa2, Ik, Prlhr, Kat6a, H2bc24, H2bc23, H2ac24, H2ac23, Htr5a, H2-T13, Chrnb2, Slc17a6, Phc1, Dedd, Wsb2, Ppp1r10, Mrps18b, Ankrd28, Rbks, Lamp1, Babam2, Oxnad1, Dph3,
H2bc11, H2ac11, Clcn4, H2bc12, H2ac12, Mllt6, H4c6, H3c2, H2bc8, H2ac8, Cacng2, Xkr4, Erdr1x, H1f1, H4c2, Fam32a, Top2b, Cdh1
